Relations of Homo sapiens HOXB4 in curated interaction databases, through Pathway Commons

HOXB4 interacts with CASP3 (IntAct) [PMID 17686986]; CREBBP (BioGRID/HPRD) [PMID 11585930]; CUL4A (BioGRID) [PMID 21098278]; DDB1 (BioGRID) [PMID 21098278]; EP300 (HPRD) [PMID 11585930]; IFNA7 (IntAct) [PMID 33179750]; MEIS1 (HPRD) [PMID 15617687]; RBX1 (BioGRID) [PMID 21098278]; RNH1 (BioGRID) [PMID 33961781]; TOP3B (BioGRID) [PMID 35748872].